Curated Gene Ontology annotations of one organism
Evidence codes: IDA direct assay; IMP mutant phenotype; IPI physical interaction; ISS sequence or structural similarity; TAS traceable author statement

C-C chemokine receptor activity (molecular function, GO:0016493)
- CCR5 (C-C chemokine receptor type 5): enables, ISS

NADH dehydrogenase (ubiquinone) activity (molecular function, GO:0008137)
- MT-ND4L (NADH-ubiquinone oxidoreductase chain 4L): enables, ISS

all-trans-retinyl-ester hydrolase, 11-cis retinol forming activity (molecular function, GO:0052885)
- A0A0D9S709 (Retinoid isomerohydrolase): enables, ISS

cardiolipin binding (molecular function, GO:1901612)
- A0A0D9S709: enables, ISS

disordered domain specific binding (molecular function, GO:0097718)
- A0A0D9RYS3 (Retinoblastoma-associated protein): enables, IPI with UniProtKB:P03129 PMID:8245034

dynein complex binding (molecular function, GO:0070840)
- A0A0D9RR03 (Adenomatous polyposis coli protein): enables, IPI with UniProtKB:A0A0D9RCF4 PMID:28057765

heparan sulfate proteoglycan binding (molecular function, GO:0043395)
- APOE (Apolipoprotein E): enables, ISS

heparin binding (molecular function, GO:0008201)
- APOE: enables, ISS

identical protein binding (molecular function, GO:0042802)
- APOE: enables, ISS
- A0A0D9RR03: enables, IDA PMID:28057765

low-density lipoprotein particle receptor binding (molecular function, GO:0050750)
- APOE: enables, ISS

phosphatidylcholine binding (molecular function, GO:0031210)
- A0A0D9S709: enables, ISS

phosphatidylserine binding (molecular function, GO:0001786)
- A0A0D9S709: enables, ISS

protein binding (molecular function, GO:0005515)
- A0A0D9RCF4 (Dynein axonemal intermediate chain 1): enables, IPI with UniProtKB:P25054 PMID:28057765; enables, IPI with UniProtKB:A0A0D9RR03 PMID:28057765

G protein-coupled acetylcholine receptor signaling pathway (biological process, GO:0007213)
- A0A0D9SCU6 (Muscarinic acetylcholine receptor): involved in, ISS (occurs in pinealocyte)

absorption of visible light (biological process, GO:0016038)
- A0A0D9R9P1 (Rhodopsin): involved in, ISS

cholesterol efflux (biological process, GO:0033344)
- APOE: involved in, ISS

chylomicron remnant clearance (biological process, GO:0034382)
- APOE: involved in, ISS

defense response to virus (biological process, GO:0051607)
- A0A0D9S9W6 (Non-secretory ribonuclease): involved in, ISS in interaction with taxon 208895 PMID:9826755

entrainment of circadian clock (biological process, GO:0009649)
- A0A0D9SCU6: involved in, ISS (occurs in pinealocyte)

high-density lipoprotein particle assembly (biological process, GO:0034380)
- APOE: involved in, ISS

intermediate-density lipoprotein particle clearance (biological process, GO:0071831)
- APOE: involved in, ISS

lipoprotein biosynthetic process (biological process, GO:0042158)
- APOE: involved in, ISS

melanosome organization (biological process, GO:0032438)
- APOE: involved in, ISS

necroptotic signaling pathway (biological process, GO:0097527)
- TNF-alpha (Tumor necrosis factor): involved in, ISS

negative regulation of amyloid fibril formation (biological process, GO:1905907)
- APOE: involved in, ISS

negative regulation of type 2 mitophagy (biological process, GO:1905090)
- A0A0D9RI63 (Vacuolar protein sorting 13 homolog C): involved in, IMP PMID:26942284

neuron projection development (biological process, GO:0031175)
- APOE: involved in, ISS

phosphorylation (biological process, GO:0016310)
- A0A0D9R898 (Casein kinase II subunit beta): involved in, IMP (has input UniProtKB:P30022) PMID:20016039

phototransduction, visible light (biological process, GO:0007603)
- A0A0D9SCU6: involved in, ISS (occurs in pinealocyte)

positive regulation of amyloid-beta clearance (biological process, GO:1900223)
- APOE: involved in, ISS

positive regulation of phagocytosis (biological process, GO:0050766)
- APOA2 (Apolipoprotein A-II): involved in, ISS

protein stabilization (biological process, GO:0050821)
- APOA2: involved in, ISS

response to cold (biological process, GO:0009409)
- A0A0D9SDX8 (Heat shock-related 70 kDa protein 2): involved in, ISS

response to heat (biological process, GO:0009408)
- A0A0D9SDX8: involved in, ISS

response to light stimulus (biological process, GO:0009416)
- A0A0D9RPE2 (G protein subunit alpha transducin 1): involved in, ISS (part of pinealocyte; part of pineal body)

triglyceride-rich lipoprotein particle clearance (biological process, GO:0071830)
- APOE: involved in, ISS

very-low-density lipoprotein particle clearance (biological process, GO:0034447)
- APOE: involved in, ISS

cytoplasm (cellular component, GO:0005737)
- A0A0D9RCF4: colocalizes with, IDA PMID:28057765
- A0A0D9RIE1 (Signal transducer and activator of transcription): located in, IDA PMID:26889034

cytosol (cellular component, GO:0005829)
- A0A0D9RHV9 (14-3-3 domain-containing protein): located in, TAS
- A0A0D9R827 (14-3-3 domain-containing protein): located in, TAS
- A0A0D9RZW1 (14-3-3 domain-containing protein): located in, TAS
- A0A0D9S330 (Apoptosis regulator BAX): located in, TAS
- A0A0D9RNM2 (14-3-3 protein epsilon): located in, TAS
- A0A0D9RP06 (14-3-3 domain-containing protein): located in, TAS

external side of plasma membrane (cellular component, GO:0009897)
- CCR5: located in, ISS

extracellular exosome (cellular component, GO:0070062)
- APOE: located in, ISS

extracellular matrix (cellular component, GO:0031012)
- APOE: located in, ISS

extracellular region (cellular component, GO:0005576)
- APOE: located in, ISS
- APOC2 (Apolipoprotein C-II): located in, ISS

extracellular vesicle (cellular component, GO:1903561)
- APOE: located in, ISS

high-density lipoprotein particle (cellular component, GO:0034364)
- APOE: part of, ISS

intermediate-density lipoprotein particle (cellular component, GO:0034363)
- APOE: part of, ISS

low-density lipoprotein particle (cellular component, GO:0034362)
- APOE: part of, ISS

membrane (cellular component, GO:0016020)
- A0A0D9RPE2: located in, ISS (part of pinealocyte; part of pineal body)
- A0A0D9S709: located in, ISS

mitochondrial inner membrane (cellular component, GO:0005743)
- MT-ND4L: located in, ISS

mitochondrial outer membrane (cellular component, GO:0005741)
- A0A0D9RI63: located in, IDA PMID:26942284
- A0A0D9S330: located in, TAS

multivesicular body, internal vesicle (cellular component, GO:0097487)
- APOE: located in, ISS

nucleus (cellular component, GO:0005634)
- A0A0D9RNP7 (Protein PML): located in, IDA PMID:17081986
- A0A0D9RSM9 (Prospero domain-containing protein): located in, ISS

plasma membrane (cellular component, GO:0005886)
- CCR5: located in, ISS

respiratory chain complex I (cellular component, GO:0045271)
- MT-ND4L: part of, ISS

very-low-density lipoprotein particle (cellular component, GO:0034361)
- APOE: part of, ISS

Organism: Chlorocebus sabaeus
